Organism: Rattus norvegicus
Source: Gene Ontology annotations
Aspect: biological process
Evidence codes: IEA electronic annotation; ISO sequence orthology

Genes annotated directly (2):
- Cers1 (ceramide synthase 1): involved in, ISO
- Gdf1 (growth differentiation factor 1): involved in, IEA

GO term: cellular response to dithiothreitol
Any process that results in a change in state or activity of a cell (in terms of movement, secretion, enzyme production, gene expression, etc.) as a result of a dithiothreitol stimulus.
Identifier: GO:0072721
Synonyms: cellular response to 1,4-dithiothreitol; cellular response to DTT
Parent terms: is a response to dithiothreitol; is a cellular response to oxygen-containing compound
